# phagocytosis

Organism: Macaca mulatta
Source: Gene Ontology annotations
Aspect: biological process
Evidence codes: IBA biological aspect of ancestor; IEA electronic annotation; ISS sequence or structural similarity

A vesicle-mediated transport process that results in the engulfment of external particulate material by phagocytes and their delivery to the lysosome. The particles are initially contained within phagocytic vacuoles (phagosomes), which then fuse with primary lysosomes to effect digestion of the particles.

Genes annotated directly (4):
- GAS6 (growth arrest specific 6): involved in, IEA; ISS
- LEPR (leptin receptor): involved in, IEA; ISS
- ANXA1 (annexin A1): involved in, IEA; IBA
- LEP (leptin): involved in, IEA; ISS

Genes annotated directly: involved in, IBA; IEA (5):
ANXA11, MERTK, AXL, TAFA4, LRP1

Genes annotated directly: involved in, IEA (18):
- ITGAD (integrin subunit alpha D)
- ITGB2 (integrin subunit beta 2)
- TREM2 (triggering receptor expressed on myeloid cells 2)
- RAB11FIP2 (RAB11 family interacting protein 2)
- ANXA3 (annexin A3)
- MESD (mesoderm development LRP chaperone)
- CEACAM4 (CEA cell adhesion molecule 4)
- TM9SF4 (transmembrane 9 superfamily member 4)
- NCF4 (neutrophil cytosolic factor 4)
- TICAM2 (TIR domain containing adaptor molecule 2)
- CORO1A (coronin 1A)
- AGER (advanced glycosylation end-product specific receptor)
- TLR4 (toll like receptor 4)
- LDLR (low density lipoprotein receptor)
- PECAM1 (platelet and endothelial cell adhesion molecule 1)
- MYD88 (MYD88 innate immune signal transduction adaptor)
- ICAM4 (intercellular adhesion molecule 4)
- NCF2 (neutrophil cytosolic factor 2)

Genes annotated directly: involved in, IBA (6):
TYRO3, ELANE, JMJD6, PLD4, MST1R, LTAP1

Further genes annotated to more specific terms (57):
- A0A5F8A5R9
- ADGRB1 (adhesion G protein-coupled receptor B1)
- AIF1 (allograft inflammatory factor 1)
- ARHGAP12 (Rho GTPase activating protein 12)
- ARHGAP25 (Rho GTPase activating protein 25)
- BECN1 (beclin 1)
- BIN2 (bridging integrator 2)
- CDC42 (cell division cycle 42)
- CLCN2 (chloride voltage-gated channel 2)
- CLEC7A (C-type lectin domain containing 7A)
- CLN3 (CLN3 lysosomal/endosomal transmembrane protein, battenin)
- COLEC12 (collectin subfamily member 12)
- DNASE2 (deoxyribonuclease 2, lysosomal)
- ELMO1 (engulfment and cell motility 1)
- FCER2 (Fc epsilon receptor II)
- FCGR1A (Fc gamma receptor Ia)
- FCN3 (ficolin 3)
- FGR (FGR proto-oncogene, Src family tyrosine kinase)
- FYN (FYN proto-oncogene, Src family tyrosine kinase)
- GSN (gelsolin)
- GULP1 (GULP PTB domain containing engulfment adaptor 1)
- IFNG (interferon gamma)
- ITGAV (integrin subunit alpha V)
- ITGB3 (integrin subunit beta 3)
- LOC712405
- MEGF10 (multiple EGF like domains 10)
- MFGE8 (milk fat globule EGF and factor V/VIII domain containing)
- MSR1 (macrophage scavenger receptor 1)
- MYH9 (myosin heavy chain 9)
- MYO1G (myosin IG)
- NOS2 (nitric oxide synthase 2)
- NR1H3 (nuclear receptor subfamily 1 group H member 3)
- PIKFYVE (phosphoinositide kinase, FYVE-type zinc finger containing)
- RAB20 (RAB20, member RAS oncogene family)
- RAB34 (RAB34, member RAS oncogene family)
- RAB39A (RAB39A, member RAS oncogene family)
- RAB7A (RAB7A, member RAS oncogene family)
- RAB7B (RAB7B, member RAS oncogene family)
- RAC1 (Rac family small GTPase 1)
- RARA (retinoic acid receptor alpha)
- SCARB1 (scavenger receptor class B member 1)
- SH3BP1 (SH3 domain binding protein 1)
- SRC (SRC proto-oncogene, non-receptor tyrosine kinase)
- SRPX (sushi repeat containing protein X-linked)
- TGM2 (transglutaminase 2)
- THBS1 (thrombospondin 1)
- TIMD4 (T cell immunoglobulin and mucin domain containing 4)
- TMEM175 (transmembrane protein 175)
- TYROBP (transmembrane immune signaling adaptor TYROBP)
- VAMP7 (vesicle associated membrane protein 7)
- VAV1 (vav guanine nucleotide exchange factor 1)
- VAV2 (vav guanine nucleotide exchange factor 2)
- VAV3 (vav guanine nucleotide exchange factor 3)
- XKR4 (XK related 4)
- XKR7 (XK related 7)
- XKR8 (XK related 8)
- YES1 (YES proto-oncogene 1, Src family tyrosine kinase)

Identifier: GO:0006909
Parent terms: is a endocytosis
Child terms with annotated genes: phagolysosome assembly (10); phagocytosis, recognition (7); phagocytosis, engulfment (23); Fc-gamma receptor signaling pathway involved in phagocytosis (11); apoptotic cell clearance (24)
